# Pick's disease

Organism: Xenopus tropicalis
Source: Alliance of Genome Resources disease annotations
Evidence codes: IEA electronic annotation

A frontotemporal dementia that is characterized by a spectrum of neuropsychiatric symptoms ranging from those that affect the patient's personality to those that cause a decline in cognitive function.

Associated genes (17):
- tubb3 (tubulin beta 3 class III): implicated via orthology, IEA based on TUB2 (Sce)
- tubb1 (tubulin beta 1 class VI): implicated via orthology, IEA based on TUB2 (Sce)
- tubb6 (tubulin beta 6 class V): implicated via orthology, IEA based on TUB2 (Sce)
- sncb (synuclein beta): marker via orthology, IEA based on SNCB (Hsa)
- map2k6 (mitogen-activated protein kinase kinase 6): implicated via orthology, IEA based on MAP2K6 (Hsa)
- atf2 (activating transcription factor 2): marker via orthology, IEA based on ATF2 (Hsa)
- tardbp (TAR DNA binding protein): marker via orthology, IEA based on TARDBP (Hsa)
- tubb4b (tubulin beta 4B class IVb): implicated via orthology, IEA based on TUB2 (Sce)
- fos (FBJ murine osteosarcoma viral oncogene homolog): marker via orthology, IEA based on FOS (Hsa)
- tubb (tubulin beta class I): implicated via orthology, IEA based on TUB2 (Sce)
- tubb2b (tubulin beta 2B class IIb): implicated via orthology, IEA based on TUB2 (Sce)
- tubb4a (tubulin beta 4A class IVa): implicated via orthology, IEA based on TUB2 (Sce)
- mapt (microtubule associated protein tau): implicated via orthology, IEA based on MAPT (Hsa), tau (Dme)
- hnmt (histamine N-methyltransferase): marker via orthology, IEA based on HNMT (Hsa)
- psen1 (presenilin 1): implicated via orthology, IEA based on PSEN1 (Hsa)
- creb1 (cAMP responsive element binding protein 1): marker via orthology, IEA based on CREB1 (Hsa)
- snca (synuclein alpha): marker via orthology, IEA based on SNCA (Hsa)

Identifier: DOID:11870
Synonyms: circumscribed lobar atrophy of the brain; circumscribed lobar brain atrophy; dementia in Pick's disease; dementia with lobar atrophy and neuronal cytoplasmic inclusions; Lobar Atrophy (Brain); Lobar Atrophy Of Brain
Parent terms: is a frontotemporal dementia
